amcinonide
Homo sapiens, DSigDB

Evidence: ChEMBL activity

Targets (2):
- HIF1A (hypoxia inducible factor 1 subunit alpha): Potency 1.3 nM
- NPSR1 (neuropeptide S receptor 1): Potency 3981.1 nM
